GO term: transcription coactivator binding
Species: Drosophila melanogaster
Database: Gene Ontology annotations
Description: Binding to a transcription coactivator, a protein involved in positive regulation of transcription via protein-protein interactions with transcription factors and other proteins that positively regulate transcription. Transcription coactivators do not bind DNA directly, but rather mediate protein-protein interactions between activating transcription factors and the basal transcription machinery.
Identifier: GO:0001223
Parent terms: is a transcription coregulator binding
Aspect: molecular function
Evidence codes: IBA biological aspect of ancestor; IPI physical interaction

Genes annotated directly (15):
- brm (brahma): enables, IPI with yki PMID:24137538
- Ncoa6 (Nuclear receptor coactivator 6): enables, IPI with yki PMID:25027438
- tai (taiman): enables, IPI with gce PMID:30455350
- srp (serpent): enables, IPI with Bfc PMID:34860835
- Taf9 (TBP-associated factor 9): enables, IPI with e(y)2 PMID:11438676
- M1BP (Motif 1 Binding Protein): enables, IPI with gfzf PMID:29158293
- Tgi (Tondu-domain-containing Growth Inhibitor): enables, IPI with yki PMID:23999857; IBA
- so (sine oculis): enables, IPI with eya PMID:16125693
- sd (scalloped): enables, IPI with yki PMID:18258485; IPI with yki PMID:18313299
- Sirt1 (Sirtuin 1): enables, IPI with nej PMID:19366813
- EcR (Ecdysone receptor): enables, IPI with crc PMID:22912598
- ovo (ovo): enables, IPI with yki PMID:30504772
- 14-3-3epsilon (14-3-3epsilon): enables, IPI with yki PMID:19900439
- hth (homothorax): enables, IPI with yki PMID:19762509
- 14-3-3zeta (14-3-3zeta): enables, IPI with yki PMID:19900439
